Cell type: Intestinal cell, Peribiliary gland, Ampullary Cancer
Species: Mus musculus
Database: CellMarker 2.0
Papers: Axin2 + PeriBiliary cell Glands in the Periampullary Region Generate Biliary cell Epithelial Stem Cells That Give Rise to Ampullary Carcinoma. Gastroenterology 2021 (PMID 33465373)
Tissue: Peribiliary gland
Condition: Ampullary Cancer

Marker genes (2):
- Cdx2 (caudal type homeobox 2): experiment (PMID 33465373)
- Muc2 (mucin 2): experiment (PMID 33465373)
